# XMP (HMDB01554)

Organism: Homo sapiens
Source: Enrichr library HMDB Metabolites
Set type: enzymes and proteins linked to a metabolite
Resource: http://www.hmdb.ca/downloads

Genes (12):
- IMPDH1 (inosine monophosphate dehydrogenase 1)
- HPRT1 (hypoxanthine phosphoribosyltransferase 1)
- NT5C1A (5'-nucleotidase, cytosolic IA)
- NT5M (5',3'-nucleotidase, mitochondrial)
- NT5C1B (5'-nucleotidase, cytosolic IB)
- ITPA (inosine triphosphatase)
- GMPS (guanosine monophosphate synthase)
- NT5C3A (5'-nucleotidase, cytosolic IIIA)
- IMPDH2 (inosine monophosphate dehydrogenase 2)
- NT5C2 (5'-nucleotidase, cytosolic II)
- NT5C (5', 3'-nucleotidase, cytosolic)
- NUDT2 (nudix hydrolase 2)
